ZNF574 (Homo sapiens): relations recorded in MSigDB transcription factor motif sets

ZNF574 has its expression controlled by MAX; MYC; NHLH1; ZIC2.